# muscle cell of abdominal 4 dorsal acute muscle 2

Organism: Drosophila melanogaster
Source: FlyBase phenotype annotations (phenotypic class, or the anatomical structure affected)

Any muscle cell (FBbt:00005074) that is part of some abdominal 4 dorsal acute muscle 2 (FBbt:00058589).

Genes whose perturbation gives this phenotype (1):
- numb (numb): numb<unspecified> PMID:9739121

Identifier: FBbt:00000776
Synonyms: A4 DA2 cell
Parent terms: is a muscle cell of A1-7 dorsal acute muscle 2; is a abdominal 4 dorsal acute muscle cell; part of abdominal 4 dorsal acute muscle 2
